# N-glycan processing

Organism: Candida parapsilosis CDC317
Source: Gene Ontology annotations
Aspect: biological process
Evidence codes: IEA electronic annotation

The conversion of N-linked glycan (N = nitrogen) structures from the initially transferred oligosaccharide to a mature form, by the actions of glycosidases and glycosyltransferases. The early processing steps are conserved and play roles in glycoprotein folding and trafficking.

Genes annotated directly (1):
- CWH41 (Cwh41p): acts upstream of or within, IEA

Identifier: GO:0006491
Synonyms: N-linked glycoprotein maturation
Parent terms: is a glycoprotein biosynthetic process; part of protein N-linked glycosylation
